AP3M1 (Homo sapiens): relations recorded in curated interaction databases

AP3M1 interacts with AGO3 (IntAct/BioGRID) [PMID 26186194, 28514442, 33961781]; AGTRAP (IntAct/BioGRID) [PMID 25416956, 32296183]; AP3B1 (IntAct/BioGRID) [PMID 22863883, 26344197, 28514442, 33961781, 35831314]; AP3B2 (IntAct/BioGRID) [PMID 28514442, 33961781, 35831314]; AP3D1 (IntAct/BioGRID/HPRD) [PMID 9482728, 22863883, 23144738, 26344197, 28514442, 33961781 and 1 more]; AP3M2 (IntAct/BioGRID) [PMID 28514442, 33961781, 35831314]; AP3S1 (IntAct/BioGRID) [PMID 22863883, 28514442, 33961781, 35831314]; AP3S2 (IntAct/BioGRID) [PMID 9182526, 28514442, 33961781]; APBA1 (BioGRID) [PMID 33961781]; AQP4 (HPRD) [PMID 11742978]; ARNT2 (IntAct/BioGRID) [PMID 32296183]; ATG9A (BioGRID) [PMID 34369648]; BMX (IntAct/BioGRID) [PMID 31980649]; BRD4 (BioGRID) [PMID 26344197]; CALCOCO2 (BioGRID) [PMID 33545068]; CAMKV (IntAct/BioGRID) [PMID 28514442, 33961781]; CCDC9 (BioGRID) [PMID 33961781]; CD79B (IntAct/BioGRID) [PMID 28514442]; CD80 (BioGRID) [PMID 33961781]; CEP152 (IntAct/BioGRID) [PMID 26638075]; CEP19 (IntAct/BioGRID) [PMID 26638075]; CEP44 (IntAct/BioGRID) [PMID 26638075]; CGAS (BioGRID) [PMID 30471916]; CLPP (BioGRID) [PMID 32628020]; COIL (BioGRID) [PMID 34079125].
AP3M1 interacts with CREB3L3 (BioGRID) [PMID 33961781]; CRMP1 (IntAct/BioGRID) [PMID 25416956, 32296183]; DHX16 (BioGRID) [PMID 33961781]; DTNBP1 (IntAct/BioGRID) [PMID 26186194, 28514442, 33961781]; DVL3 (IntAct/BioGRID) [PMID 32296183]; EDA (IntAct/BioGRID) [PMID 26186194, 28514442, 33961781]; EFTUD2 (BioGRID) [PMID 28515276]; EGFR (BioGRID) [PMID 24797263]; EPB41L1 (BioGRID) [PMID 33961781]; EPB41L3 (IntAct/BioGRID) [PMID 24366813, 33961781]; EPB41L4A (BioGRID) [PMID 34079125]; EPB41L5 (BioGRID) [PMID 33961781]; EPHA1 (IntAct/BioGRID) [PMID 28514442]; FAM20C (BioGRID) [PMID 32149426]; FAM9A (BioGRID) [PMID 26186194]; FERMT2 (IntAct/BioGRID) [PMID 28514442, 33961781]; FGFBP1 (BioGRID) [PMID 33961781]; FLOT1 (BioGRID) [PMID 34079125]; FRMD6 (IntAct) [PMID 28514442]; FZR1 (BioGRID) [PMID 33306668]; GRK5 (BioGRID) [PMID 22952844]; HDDC3 (BioGRID) [PMID 33961781]; HLA-B (BioGRID) [PMID 33961781]; HLA-DMB (IntAct/BioGRID) [PMID 26186194, 28514442, 33961781]; HNF1A (BIND) [PMID 14988562].
AP3M1 interacts with HNF4A (BIND) [PMID 14988562]; HTT (IntAct) [PMID 32814053]; IDS (IntAct/BioGRID) [PMID 26186194, 28514442]; IL36RN (IntAct/BioGRID) [PMID 32296183]; JUN (IntAct) [PMID 25609649]; KIF11 (IntAct/BioGRID) [PMID 26496610]; KLRC1 (BioGRID) [PMID 33961781]; KRAS (BioGRID) [PMID 34079125]; LAMP1 (HPRD) [PMID 9482728]; LAMTOR1 (BioGRID) [PMID 34079125]; LARP7 (BioGRID) [PMID 29845934]; LASP1 (BioGRID) [PMID 25982273]; LCK (BioGRID) [PMID 34079125]; LMAN1 (BioGRID) [PMID 34079125]; LMBR1L (BioGRID) [PMID 31073040]; LMNA (BioGRID) [PMID 32344865]; LRRC25 (BioGRID) [PMID 33961781]; LRRK2 (IntAct) [PMID 31046837]; MALAT1 (BioGRID) [PMID 28973437]; MAP4K2 (BioGRID) [PMID 32640226]; MAP4K4 (BioGRID) [PMID 32640226]; MAPT (IntAct) [PMID 35063084]; MINK1 (BioGRID) [PMID 32640226]; MKS1 (IntAct/BioGRID) [PMID 26638075]; MOB3A (BioGRID) [PMID 37536630].
AP3M1 interacts with MYO1C (IntAct/BioGRID) [PMID 26496610]; NEFM (BioGRID) [PMID 34079125]; NF2 (IntAct) [PMID 28514442]; NR2C2 (BioGRID) [PMID 30463901]; NR3C1 (BioGRID) [PMID 31182584]; NTRK1 (BioGRID) [PMID 25921289]; NUP155 (BioGRID) [PMID 34079125]; PALM2AKAP2 (IntAct/BioGRID) [PMID 26186194, 28514442, 33961781]; PARD3 (BioGRID) [PMID 34079125]; PARP1 (BioGRID) [PMID 34079125]; PHF6 (BioGRID) [PMID 33961781]; PIP4K2A (IntAct/BioGRID) [PMID 28514442, 33961781]; PKHD1 (BioGRID) [PMID 34079125]; PLCD3 (BioGRID) [PMID 33961781]; PLD1 (BioGRID) [PMID 35007762]; PLEKHA4 (BioGRID) [PMID 31091453]; PRKN (BioGRID) [PMID 35256949, 35509820]; PSMA1 (BioGRID) [PMID 22863883]; PSMA3 (BioGRID) [PMID 22863883]; PSMA4 (BioGRID) [PMID 22863883]; PSMA7 (BioGRID) [PMID 22863883]; PSMB1 (BioGRID) [PMID 22863883]; PSMB3 (BioGRID) [PMID 22863883]; PSMB5 (BioGRID) [PMID 22863883]; PTK2 (BioGRID) [PMID 34079125].
AP3M1 interacts with RABL6 (IntAct/BioGRID) [PMID 22863883, 28514442, 33961781]; RAF1 (BioGRID) [PMID 36244648]; RAP1B (IntAct/BioGRID) [PMID 26496610]; RHOF (BioGRID) [PMID 31871319]; RHOH (BioGRID) [PMID 31871319]; RNF19B (IntAct/BioGRID) [PMID 28514442, 33961781]; RPS6KA1 (BioGRID) [PMID 31678930]; RSPH14 (IntAct/BioGRID) [PMID 25416956, 28514442, 32296183, 33961781]; RUFY1 (BioGRID) [PMID 23144738]; RYBP (IntAct/BioGRID) [PMID 34316702]; SCLT1 (IntAct/BioGRID) [PMID 26638075]; SEMA4B (BioGRID) [PMID 33961781]; SERBP1 (BioGRID) [PMID 33961781]; SIPA1L2 (IntAct/BioGRID) [PMID 25416956, 32296183]; SKAP1 (BioGRID) [PMID 26186194]; SLC12A4 (IntAct/BioGRID) [PMID 32296183]; SLX4 (IntAct/BioGRID) [PMID 19596235, 37071664]; SNX27 (BioGRID) [PMID 34315543]; SPAG16 (IntAct/BioGRID) [PMID 32296183]; SSR2 (BioGRID) [PMID 33961781]; STIL (IntAct/BioGRID) [PMID 26638075]; TAX1BP1 (BioGRID) [PMID 33545068]; TCTN1 (IntAct/BioGRID) [PMID 26638075]; TGOLN2 (BioGRID/HPRD) [PMID 9794796, 10814565, 15254094]; TIPARP (BioGRID) [PMID 35439318].
AP3M1 interacts with TMEM17 (IntAct/BioGRID) [PMID 26638075]; TMEM63A (IntAct/BioGRID) [PMID 28514442]; TRIM14 (BioGRID) [PMID 29053956]; TRIM23 (IntAct/BioGRID) [PMID 32296183]; TRIM67 (BioGRID) [PMID 36215168]; TRIM9 (IntAct/BioGRID) [PMID 25416956]; TUBA1A (IntAct/BioGRID) [PMID 29568061]; UBTF (BioGRID) [PMID 26344197]; UTP23 (BioGRID) [PMID 33961781]; VAMP7 (BioGRID) [PMID 12853575]; VASN (IntAct/BioGRID) [PMID 28514442, 33961781]; VCL (IntAct/BioGRID) [PMID 26496610]; VCP (BioGRID) [PMID 29540532]; VIRMA (BioGRID) [PMID 29507755]; VTI1B (IntAct/BioGRID) [PMID 26186194, 28514442, 33961781]; WDR48 (IntAct/BioGRID) [PMID 19615732]; XPO1 (BioGRID) [PMID 26673895]; ZNF460 (BioGRID) [PMID 33961781]; ZRANB1 (BioGRID) [PMID 35944360].
AP3M1 is in a complex with AP3B1 (IntAct/CORUM) [PMID 9151686, 10611976, 14681455, 16837549, 19497727, 23247405]; AP3B2 (CORUM) [PMID 9151686, 16837549]; AP3D1 (IntAct/CORUM) [PMID 9151686, 10611976, 14681455, 16837549, 19497727, 23247405]; AP3M2 (CORUM) [PMID 9151686, 16837549]; AP3S1 (IntAct/CORUM) [PMID 9151686, 10611976, 14681455, 16837549, 19497727, 23247405]; AP3S2 (IntAct/CORUM) [PMID 9151686, 10611976, 14681455, 16837549, 19497727, 23247405]; BLOC1S1 (CORUM) [PMID 16837549]; BLOC1S2 (CORUM) [PMID 16837549]; BLOC1S3 (CORUM) [PMID 16837549]; BLOC1S4 (CORUM) [PMID 16837549]; BLOC1S5 (CORUM) [PMID 16837549]; BLOC1S6 (CORUM) [PMID 16837549]; DTNBP1 (CORUM) [PMID 16837549]; SNAPIN (CORUM) [PMID 16837549].